# succinate-CoA ligase complex (ADP-forming)

Organism: Sus scrofa
Source: Gene Ontology annotations
Aspect: cellular component
Evidence codes: IBA biological aspect of ancestor; IEA electronic annotation

A heterodimeric enzyme complex, composed of an alpha and beta chain, most usually found in (but not limited to) bacteria. Functions in the TCA cycle, hydrolyzing succinyl-CoA into succinate and CoA, thereby forming ATP.

Genes annotated directly (2):
- SUCLA2 (succinate-CoA ligase ADP-forming subunit beta): part of, IEA
- SUCLG1 (succinate-CoA ligase GDP/ADP-forming subunit alpha): part of, IBA

Identifier: GO:0009361
Synonyms: succinyl-CoA synthetase, ADP-forming
Parent terms: is a succinate-CoA ligase complex
